ZNF429 (zinc finger protein 429)
Homo sapiens, ChEA3 tissue library, prostate

Content: genes co-expressed with the factor in samples of this tissue

Co-expressed genes (300):
HYKK EFCAB6 ZNF568 CCDC30 ZNF470 ZNF347 OLA1P3 ZNF493 ZNF670-ZNF695 ZNF850 ZNF225 KIAA2012 TEX9 AP3B2 ZNF382 CYB5R5 ZNF611 IGFL4 ZNF675 ZNF471 TPH2 ASPA ZFP14 AL023806.1 ZNF280D
ALG11 ZNF667 POU5F2 ZNF506 MTO1 CAPS2 GADL1 LINC00680 MTRFR RP5-1000K24.2 ZNF333 SPATA6L SZT2 ZNF141 SLFN12L TTC34 PCDHA4 ERVW-1 ZNF431 SHC4 TBCK SLC14A2 ZNF445 C12orf76 CTD-2554C21.2
ZNF200 ZNF844 GTF2IP7 STK33 ZNF233 SLC1A6 FGF13 SSBP2 KLF8 PDE6A TIGD1 NOPCHAP1 ZNF780A RPAP2 ZNF793 CCDC125 ABCA9 INTU NIBAN3 CCDC122 WHAMMP3 NPAP1 ZNF426 ZNF519 ZNF320
DELEC1 C8orf34 KLRD1 ZDHHC15 MAGI2 B4GALNT2 IYD ZNF430 THAP6 DNAL1 GALR1 CDKL5 GABPB2 FCRL5 MIPOL1 KLHL6 RP11-307A17.2 FRK ADAM32 LIN28A ZNF891 PPP5D1P ZNF37BP ZSCAN30 C2orf92
ZNF490 ZNF708 RP11-308D16.2 AK9 RABGAP1L EPC1 ITK CCDC171 RP11-455G16.1 ZNF321P TTC7B TMEM213 WTIP ZNF383 TCTN1 HELB CTD-2245F17.3 FAM228B ZNF549 EYS RP11-484L7.2 SLC24A4 PLEKHA5 RP11-124L9.2 RDH16
TMC2 ACOT11 CTCFL NXNL2 TCAF2 SBF2 KIR3DX1 RP5-1063M23.3 ZNF773 HTN1 RP11-10O17.1 ZNF101 ZC3H11D CCDC169 ZNF440 PGBD2 RP11-153M7.3 DPY19L2P2 CTD-2311M21.2 CYP46A1 ATP10B EPPIN APOL4 MCF2L2 KIAA1328
AGO3 CLN5 C4BPB HTN3 ABRAXAS1 KYNU AP002962.1 DDHD1 ZNF43 RPS6KA5 HLA-DQA1 ODF2L TET2 MBD5 SFT2D2 LRCH3 ACSM2A SLC35A3 DRC8 INO80C GYG2P1 TOGARAM2 PUS7L ATCAY LCLAT1
FAM241A ZNF790 KCNV1 FBXO15 PRDM7 SLC35E3 ZNF677 FAM227A SLC27A5 CYB5R4 TMEM45A ZNF439 WDPCP DNAH7 HLA-L FAM47E C5AR2 XKR4 C12orf60 EFHC1 CA5A ZNF268 ADCY2 ZNF665 BLOC1S6
SCART1 FAM221A SPEF2 ZNF814 MED9 MYORG CFAP97D1 ZNF562 CACNB4 ZNF37A RILPL2 KPNA5 ASTN2 GTF2IRD2 CATSPERG PCDHGA8 ZNF8 EFCAB3 AKR1B15 ZBTB25 ASB4 ZBTB8B PXYLP1 NTRK3 SMAD2
ADGRE2 ZNF555 KCNE4 USP33 TMEM192 CLEC4E ZNF26 IRGQ TRAPPC3L CECR7 ZNF528 GPR137C ZBTB37 KIF6 FSIP2 GPALPP1 SCAI ZNF44 RYR3 POLN RP11-646I6.3 TMEM182 ZNF264 ICA1L ZNF606
EFCAB11 ACTR3C ABCA6 HINFP LRRC74B SHISA9 CFAP221 ATP9B DET1 IL12RB1 DPY19L3 MAB21L3 CARD8 DCDC1 SCIN KRABD5 ATXN3 TSPAN10 CHRM5 SPN ZNF85 RASEF CACNG8 CHST12 ANKLE1
MYLK3 UNC80 BBIP1 ADH4 DLEU1 SULT1C5P ZNF124 ZNF283 CECR2 ASB3 UTS2B MGAT4C ALG14 GSG1 RP11-111M22.2 CACNA1A EPB41L4A ARL10 TNRC6B CA5B ZNF345 NRDE2 AMN1 HOOK3 SANBR
